microRNA set: SMTN
Species: Homo sapiens
Database: miEAA, NPInter mature

microRNAs (3):
hsa-miR-2115-3p, hsa-miR-512-3p, hsa-miR-520a-3p
